iModulon: Translational-1 iModulon
Species: Pseudomonas aeruginosa PAO1
Database: iModulonDB, dataset precise411
Category: Translational
Method: independent component analysis of an RNA expression compendium
Expression variance explained: 1.92%

Member genes:
- ccoO1 (PA1553): cbb3-type cytochrome C oxidase subunit II [Energy production and conversion]
- sucB (PA1586): 2-oxoglutarate dehydrogenase complex dihydrolipoyllysine-residue succinyltransferase [Energy production and conversion]
- rplT (PA2741): 50S ribosomal protein L20 [Translation, ribosomal structure and biogenesis]
- rpmI (PA2742): 50S ribosomal protein L35 [Translation, ribosomal structure and biogenesis]
- rpmF (PA2970): 50S ribosomal protein L32 [Translation, ribosomal structure and biogenesis]
- PA2971: hypothetical protein [Function unknown]
- rpsA (PA3162): 30S ribosomal protein S1 [Translation, ribosomal structure and biogenesis]
- tsf (PA3655): elongation factor Ts [Translation, ribosomal structure and biogenesis]
- rpsB (PA3656): 30S ribosomal protein S2 [Translation, ribosomal structure and biogenesis]
- rplS (PA3742): 50S ribosomal protein L19 [Translation, ribosomal structure and biogenesis]
- trmD (PA3743): tRNA (guanine-N(1)-)-methyltransferase [Translation, ribosomal structure and biogenesis]
- rplQ (PA4237): 50S ribosomal protein L17 [Translation, ribosomal structure and biogenesis]
- rpoA (PA4238): DNA-directed RNA polymerase subunit alpha [Transcription]
- rpsD (PA4239): 30S ribosomal protein S4 [Translation, ribosomal structure and biogenesis]
- rpsK (PA4240): 30S ribosomal protein S11 [Translation, ribosomal structure and biogenesis]
- rpsM (PA4241): 30S ribosomal protein S13 [Translation, ribosomal structure and biogenesis]
- rpmJ (PA4242): 50S ribosomal protein L36 [Translation, ribosomal structure and biogenesis]
- secY (PA4243): preprotein translocase subunit SecY [Intracellular trafficking, secretion, and vesicular transport]
- rplO (PA4244): 50S ribosomal protein L15 [Translation, ribosomal structure and biogenesis]
- rpmD (PA4245): 50S ribosomal protein L30 [Translation, ribosomal structure and biogenesis]
- rpsE (PA4246): 30S ribosomal protein S5 [Translation, ribosomal structure and biogenesis]
- rplR (PA4247): 50S ribosomal protein L18 [Translation, ribosomal structure and biogenesis]
- rplF (PA4248): 50S ribosomal protein L6 [Translation, ribosomal structure and biogenesis]
- rpsH (PA4249): 30S ribosomal protein S8 [Translation, ribosomal structure and biogenesis]
- rpsN (PA4250): 30S ribosomal protein S14 [Translation, ribosomal structure and biogenesis]
- rplE (PA4251): 50S ribosomal protein L5 [Translation, ribosomal structure and biogenesis]
- rplX (PA4252): 50S ribosomal protein L24 [Translation, ribosomal structure and biogenesis]
- rplN (PA4253): 50S ribosomal protein L14 [Translation, ribosomal structure and biogenesis]
- rpsQ (PA4254): 30S ribosomal protein S17 [Translation, ribosomal structure and biogenesis]
- rpmC (PA4255): 50S ribosomal protein L29 [Translation, ribosomal structure and biogenesis]
- rplP (PA4256): 50S ribosomal protein L16 [Translation, ribosomal structure and biogenesis]
- rpsC (PA4257): 30S ribosomal protein S3 [Translation, ribosomal structure and biogenesis]
- rplV (PA4258): 50S ribosomal protein L22 [Translation, ribosomal structure and biogenesis]
- rpsS (PA4259): 30S ribosomal protein S19 [Translation, ribosomal structure and biogenesis]
- rplB (PA4260): 50S ribosomal protein L2 [Translation, ribosomal structure and biogenesis]
- rplW (PA4261): 50S ribosomal protein L23 [Translation, ribosomal structure and biogenesis]
- rplD (PA4262): 50S ribosomal protein L4 [Translation, ribosomal structure and biogenesis]
- rplC (PA4263): 50S ribosomal protein L3 [Translation, ribosomal structure and biogenesis]
- rpsJ (PA4264): 30S ribosomal protein S10 [Translation, ribosomal structure and biogenesis]
- tufA (PA4265): elongation factor Tu [Translation, ribosomal structure and biogenesis]
- fusA1 (PA4266): elongation factor G [Translation, ribosomal structure and biogenesis]
- rpsG (PA4267): 30S ribosomal protein S7 [Translation, ribosomal structure and biogenesis]
- rpsL (PA4268): 30S ribosomal protein S12 [Translation, ribosomal structure and biogenesis]
- rpoC (PA4269): DNA-directed RNA polymerase subunit beta' [Transcription]
- rpoB (PA4270): DNA-directed RNA polymerase subunit beta [Transcription]
- rplL (PA4271): 50S ribosomal protein L7/L12 [Translation, ribosomal structure and biogenesis]
- rplJ (PA4272): 50S ribosomal protein L10 [Translation, ribosomal structure and biogenesis]
- rplA (PA4273): 50S ribosomal protein L1 [Translation, ribosomal structure and biogenesis]
- rplK (PA4274): 50S ribosomal protein L11 [Translation, ribosomal structure and biogenesis]
- tufB (PA4277): elongation factor Tu [Translation, ribosomal structure and biogenesis]
- rpsI (PA4432): 30S ribosomal protein S9 [Translation, ribosomal structure and biogenesis]
- rplM (PA4433): 50S ribosomal protein L13 [Translation, ribosomal structure and biogenesis]
- rpmA (PA4567): 50S ribosomal protein L27 [Translation, ribosomal structure and biogenesis]
- rplU (PA4568): 50S ribosomal protein L21 [Translation, ribosomal structure and biogenesis]
- PA4671: 50S ribosomal protein L25/general stress protein Ctc [Translation, ribosomal structure and biogenesis]
- pnp (PA4740): polynucleotide phosphorylase [Translation, ribosomal structure and biogenesis]
- rpsO (PA4741): 30S ribosomal protein S15 [Translation, ribosomal structure and biogenesis]
- rbfA (PA4743): ribosome-binding factor A [Translation, ribosomal structure and biogenesis]
- infB (PA4744): translation initiation factor IF-2 [Translation, ribosomal structure and biogenesis]
- rplI (PA4932): 50S ribosomal protein L9 [Translation, ribosomal structure and biogenesis]
- PA4933: hypothetical protein [Function unknown]
- rpsR (PA4934): 30S ribosomal protein S18 [Translation, ribosomal structure and biogenesis]
- rpsF (PA4935): 30S ribosomal protein S6 [Translation, ribosomal structure and biogenesis]
- rpmB (PA5316): 50S ribosomal protein L28 [Translation, ribosomal structure and biogenesis]
- PA5471: hypothetical protein [Function unknown]
- atpC (PA5553): ATP synthase subunit epsilon [Energy production and conversion]
- atpD (PA5554): ATP synthase subunit beta [Energy production and conversion]
- atpG (PA5555): ATP synthase subunit gamma [Energy production and conversion]
- atpA (PA5556): ATP synthase subunit alpha [Energy production and conversion]
- atpH (PA5557): ATP synthase subunit delta [Energy production and conversion]
- atpF (PA5558): ATP synthase subunit B [Energy production and conversion]
- atpE (PA5559): ATP synthase subunit C [Energy production and conversion]
